Organism: Homo sapiens
Source: Harmonizome dataset GO Biological Process Annotations 2023
Set type: biological process
Association: gene-biological process associations from curated gene annotations
Measurement: association by literature curation

Genes (11):
- AK4 (adenylate kinase 4)
- NME2 (NME/NM23 nucleoside diphosphate kinase 2)
- DCTPP1 (dCTP pyrophosphatase 1)
- AK7 (adenylate kinase 7)
- ITPA (inosine triphosphatase)
- AK8 (adenylate kinase 8)
- AK5 (adenylate kinase 5)
- SMPDL3A (sphingomyelin phosphodiesterase acid like 3A)
- ENPP3 (ectonucleotide pyrophosphatase/phosphodiesterase 3)
- ENPP1 (ectonucleotide pyrophosphatase/phosphodiesterase 1)
- AK1 (adenylate kinase 1)

Gene set: nucleoside triphosphate metabolic process
The chemical reactions and pathways involving a nucleoside triphosphate, a compound consisting of a nucleobase linked to a deoxyribose or ribose sugar esterified with triphosphate on the sugar. (Gene Ontology, GO_0009141)
Link: http://amigo.geneontology.org/amigo/term/GO_0009141
